macromolecule catabolic process (GO:0009057)
Saccharomyces cerevisiae, YeastEnrichr library GO Biological Process 2018

Set type: genes annotated to a Gene Ontology biological process

Genes (9):
SUE1 SKI7 NTA1 CIC1 YSP3 MCX1 RKR1 LAP2 NMA111
